Uba1
Mus musculus, miEAA, miRTarBase mature

microRNAs (3):
mmu-miR-3473c, mmu-miR-15a-5p, mmu-miR-340-3p
